Organism: Homo sapiens
Source: Enrichr library Rummagene kinases
Set type: gene sets mined from supplementary tables of open-access papers
Resource: https://rummagene.com/

Genes (144):
SFPQ, PTBP1, TOX4, TRIR, RBM15, HMGCL, ILF2, PTBP2, LIMA1, KDM2A, NME1-NME2, SRP14, APBB1, CNBP, FLNB, EEF2, CDV3, MAP4, BUB1B, ACTN4, DDX31, DDX18, SRRM2, SF3B2, VAT1,
ATXN2, PHF5A, SLC66A1, CREB1, SIN3A, SRSF4, ZC3H13, APC, USP9X, RABL6, PEG10, SPTBN1, SETD2, ACSL4, CSTF2, ARPC4, CALD1, TPR, HNRNPU, ALDOA, SF3B1, HSPA1A, ATAD2, FAS, SMC5,
BTAF1, NIPA1, PUF60, HM13, ARPIN, ZC3H4, ACTG1, TWF1, PRRC1, ITPR3, PLEC, TAF15, ZYX, FKBP4, SEPTIN9, YAP1, SRSF3, PCM1, FYCO1, CCT6A, ACAP2, FLNC, HDDC3, TRAM1, RBMX,
ZIC5, TAB1, ACTA1, MDC1, TUBB2B, ACTB, RPAP1, EPPK1, SRSF9, EIF3A, WDR33, NOP56, NME2, HNRNPD, APEH, TXLNG, FLNA, LMNA, LMNB2, TTC4, MYH9, FAF1, ZFR, AHCTF1, IRS2,
NIPBL, CLSPN, POLR1G, ROCK2, RPP40, SUPT6H, PSMD8, SMC4, PTBP3, MCM4, KRT8, NCBP3, HERC4, RBBP6, STMN1, MCM7, COX5B, PSMD4, LARP1, SNX6, OAT, FUS, EWSR1, SRSF2, TPD52L2,
FKBP2, RBBP7, CLN6, NME2P1, ANLN, MYH10, RRBP1, LASP1, DAXX, CCNA2, NUBPL, MCEE, SF3B3, CNN3, COPRS, TMED8, NONO, SEPTIN6, ATF1

Gene list: PMC8501228-mmc6.xlsx-S6A 292 Cut Sites In HEK BEAS2B-Unnamed 5 EPHA3
Study: PMC8501228
